Human hepatitis A virus Hu/France/CF-53/1979: curated Gene Ontology annotations
Source: UniProt-GOA
Evidence codes: ISS sequence or structural similarity

5'-3' RNA polymerase activity (molecular function, GO:0034062)
- Q5Y944 (Genome polyprotein): enables, ISS

ribonucleoside triphosphate phosphatase activity (molecular function, GO:0017111)
- Q5Y944: enables, ISS

host cell cytoplasm (cellular component, GO:0030430)
- Q5Y944: located in, ISS

host cell cytoplasmic vesicle membrane (cellular component, GO:0044162)
- Q5Y944: located in, ISS

host cell membrane (cellular component, GO:0033644)
- Q5Y944: located in, ISS

host cell mitochondrial outer membrane (cellular component, GO:0044193)
- Q5Y944: located in, ISS
